Organism: Danio rerio
Source: Alliance of Genome Resources curated wild-type expression
Aspect: zebrafish anatomy

Genes expressed here (24):
- flot1b (flotillin 1b): (Hatching:Long-pec, RNA in situ) PMID:15690489
- npnta (nephronectin a): (Hatching:Long-pec, RNA in situ) PMID:21937601
- fgf8a (fibroblast growth factor 8a): (Hatching:Pec-fin, RNA in situ) PMID:16831836
- rarab (retinoic acid receptor, alpha b): (Hatching:Long-pec, RNA in situ) PMID:25652838
- fzd8a (frizzled class receptor 8a): (Hatching:Long-pec, RNA in situ) PMID:19595791
- foxa2 (forkhead box A2): (Hatching:Long-pec, RNA in situ) PMID:27077952
- chsy1 (chondroitin sulfate synthase 1): (Hatching:Long-pec, RNA in situ) PMID:21129728
- foxe1 (forkhead box E1): (Hatching:Long-pec, RNA in situ) PMID:19488987
- atp2b1a (ATPase plasma membrane Ca2+ transporting 1a): (Larval:Protruding-mouth, RNA in situ) PMID:23353107
- ptch2 (patched 2): (Hatching:Long-pec, RNA in situ) PMID:21118524
- tp73 (tumor protein p73): (Hatching:Long-pec, RNA in situ) PMID:15529176; (Pharyngula:Prim-25, RNA in situ) PMID:15529176
- bdnf (brain derived neurotrophic factor): (Larval:Day 5, RNA in situ) PMID:24588510; (Larval:Days 7-13, RNA in situ) PMID:24588510
- shha (sonic hedgehog signaling molecule a): (Hatching:Pec-fin, RNA in situ) PMID:16831836; (Hatching:Long-pec, RNA in situ) PMID:21118524
- bmp4 (bone morphogenetic protein 4): (Hatching:Long-pec, RNA in situ) PMID:17073935
- pitx2 (paired-like homeodomain 2): (Hatching:Long-pec, RNA in situ) PMID:22253766; (Hatching:Long-pec, RNA in situ) PMID:22152679; 3 more
- raraa (retinoic acid receptor, alpha a): (Hatching:Long-pec, RNA in situ) PMID:25652838
- ptch1 (patched 1): (Hatching:Long-pec, RNA in situ) PMID:21118524
- fras1 (Fraser extracellular matrix complex subunit 1): (Larval:Protruding-mouth, RNA in situ) PMID:27265864; (Pharyngula:Prim-25, RNA in situ) PMID:27265864; 1 more
- bmp2b (bone morphogenetic protein 2b): (Hatching:Long-pec, RNA in situ) PMID:17073935; (Pharyngula:High-pec, RNA in situ) PMID:17073935
- ntrk2a (neurotrophic tyrosine kinase, receptor, type 2a): (Larval:Day 4, RNA in situ) PMID:29322524
- runx1 (RUNX family transcription factor 1): (Hatching:Long-pec, RNA in situ) PMID:17013873; (Larval:Protruding-mouth, RNA in situ) PMID:17013873
- septin10 (septin 10): (Hatching:Long-pec, RNA in situ) PMID:39672481
- septin12 (septin 12): (Hatching:Long-pec, RNA in situ) PMID:39672481
- shhb (sonic hedgehog signaling molecule b): (Hatching:Long-pec, RNA in situ) PMID:21118524

Further genes annotated to more specific terms (8):
acvr1l, barx1, bmp2a, dlx2b, fgf4, hoxb5a, lhx8a, wnt5a

Structure: pharyngeal epithelium
Epithelium lining the pharynx consisting largely of simple columnar epithelium with a short segment (1mm) of stratified squamous epithelium on the ventral side.
Identifier: ZFA:0001174
Parent terms: is a anatomical entity; is a unilaminar epithelium; part of pharynx
Child terms with annotated genes: tooth placode (12)
